# Nucleosome assembly protein superfamily

Organism: Homo sapiens
Source: HGNC gene groups

References: PMID:16936827.

Members (1):
- SET (SET nuclear proto-oncogene)

Further genes annotated to more specific terms (37):
- TSPY2 (testis specific protein Y-linked 2)
- TSPY23P (testis specific protein Y-linked 23, pseudogene)
- TSPY13P (testis specific protein Y-linked 13, pseudogene)
- TSPY9 (testis specific protein Y-linked 9)
- NAP1L6P (nucleosome assembly protein 1 like 6, pseudogene)
- NAP1L2 (nucleosome assembly protein 1 like 2)
- TSPY21P (testis specific protein Y-linked 21, pseudogene)
- TSPYL1 (TSPY like 1)
- TSPY15P (testis specific protein Y-linked 15, pseudogene)
- TSPYL2 (TSPY like 2)
- TSPYL5 (TSPY like 5)
- TSPY17P (testis specific protein Y-linked 17, pseudogene)
- TSPY7P (testis specific protein Y-linked 7, pseudogene)
- TSPY4 (testis specific protein Y-linked 4)
- TSPY5P (testis specific protein Y-linked 5, pseudogene)
- NAP1L5 (nucleosome assembly protein 1 like 5)
- NAP1L3 (nucleosome assembly protein 1 like 3)
- TSPY16P (testis specific protein Y-linked 16, pseudogene)
- TSPYL6 (TSPY like 6)
- TSPY24P (testis specific protein Y-linked 24, pseudogene)
- TSPY8 (testis specific protein Y-linked 8)
- TSPY12P (testis specific protein Y-linked 12, pseudogene)
- NAP1L1 (nucleosome assembly protein 1 like 1)
- TSPYL4 (TSPY like 4)
- TSPY25P (testis specific protein Y-linked 25, pseudogene)
- NAP1L4 (nucleosome assembly protein 1 like 4)
- TSPY10 (testis specific protein Y-linked 10)
- TSPY11P (testis specific protein Y-linked 11, pseudogene)
- TSPY18P (testis specific protein Y-linked 18, pseudogene)
- TSPY3 (testis specific protein Y-linked 3)
- TSPY14P (testis specific protein Y-linked 14, pseudogene)
- TSPYL3 (TSPY like 3)
- TSPY19P (testis specific protein Y-linked 19, pseudogene)
- TSPY1 (testis specific protein Y-linked 1)
- TSPY6P (testis specific protein Y-linked 6, pseudogene)
- TSPY22P (testis specific protein Y-linked 22, pseudogene)
- TSPY20P (testis specific protein Y-linked 20, pseudogene)

Identifier: HGNC group 2305
Child terms with annotated genes: TSPYL family (TSPYL) (5); TSPY family (TSPY) (26); Nucleosome assembly protein 1 like family (NAP1L) (6)
